MAP2K3
Homo sapiens, Harmonizome dataset Pathway Commons Protein-Protein Interactions

mitogen-activated protein kinase kinase 3. The protein encoded by this gene is a dual specificity protein kinase that belongs to the MAP kinase kinase family. This kinase is activated by mitogenic and environmental stress, and participates in the MAP kinase-mediated signaling cascade. It phosphorylates and thus activates MAPK14/p38-MAPK. This kinase can be activated by insulin, and is necessary for the expression of glucose transporter. Expression of RAS oncogene is found to result in the accumulation of the active form of this kinase, which thus leads to the constitutive activation of MAPK14, and confers oncogenic transformation of primary cells. The inhibition of this kinase is involved in the pathogenesis of Yersina pseudotuberculosis. Multiple alternatively spliced transcript variants that encode distinct isoforms have been reported for this gene. [provided by RefSeq, Jul 2008] (NCBI Entrez Gene Database, 5606)

Link: http://www.ncbi.nlm.nih.gov/gene/5606
Set type: interacting protein
Association: protein-protein associations from low-throughput or high-throughput protein-protein interaction data
Measurement: association by data aggregation

Genes (1206):
ABCF1 ABCF3 ABI1 ABR ACAP2 ACIN1 ACOT11 ACSF2 ACTB ACTL6A ACTN4 ACTR1A ACTR2 ADAM10 ADNP ADRM1 AFG2A AFG2B AGK AHNAK AIDA AKT1S1 ALDOC ANAPC1 ANAPC7
ANKFY1 ANKRD11 ANLN ANXA1 ANXA11 ANXA2 ANXA3 ANXA4 ANXA5 ANXA6 ANXA7 ANXA9 AP1B1 AP1G1 AP1M2 AP1S1 AP2A1 AP2A2 AP2B1 AP2M1 AP3B1 AP3D1 AP3M1 AP3S1 APBB1IP
API5 APP APPL2 AQR ARAF ARAP1 ARAP3 ARCN1 ARF1 ARF4 ARF5 ARF6 ARFGEF1 ARFGEF2 ARFRP1 ARHGAP1 ARHGAP17 ARHGAP18 ARHGAP35 ARHGAP8 ARHGEF1 ARHGEF10L ARHGEF2 ARHGEF26 ARID1A
ARL1 ARL15 ARL2 ARL5A ARL6IP1 ARL8A ARL8B ARRB1 ASAH1 ASPSCR1 ATG3 ATG5 ATG7 ATM ATP6V0C ATP6V0D1 ATP6V1A ATP6V1B2 ATP6V1C1 ATP6V1C2 ATP6V1D ATP6V1E1 ATP6V1G1 ATP6V1H ATR
ATRX AURKA AURKB BABAM1 BAIAP2 BAZ1A BAZ1B BCAP29 BCAP31 BCAS2 BCCIP BCL7C BCLAF1 BET1 BIN1 BLM BLOC1S1 BLOC1S2 BLOC1S4 BLOC1S5 BLOC1S6 BMPR1B BNIP1 BRAF BRD8
BRIX1 BTAF1 BUB1 BUB1B BUB3 BZW1 BZW2 CAB39 CACYBP CADPS2 CALM1 CALR CAMK2B CAND1 CANX CAPG CAPZA1 CASK CCDC50 CCDC8 CCNB1 CCND1 CCNT1 CCT2 CCT3
CCT4 CCT5 CCT6A CCT7 CCT8 CDC16 CDC23 CDC27 CDC42 CDC42BPB CDC42BPG CDC42SE2 CDC5L CDC73 CDIPT CDK1 CDK11A CDK12 CDK3 CDK4 CDK5 CDK9 CDKN2AIP CENPV CFL1
CHD1L CHD3 CHD4 CHD7 CHD8 CHEK1 CHERP CHMP1A CHMP1B CHMP2A CHMP5 CHMP6 CHP1 CIB1 CISD2 CKAP5 CLASP2 CLCN7 CLN5 CLP1 CLPB CLTA CLTC CNBP CNN2
CNOT1 CNPY3 COG3 COG4 COG5 COMMD3 COPA COPB1 COPB2 COPE COPG1 COPG2 COPS3 COPS5 COPS6 COPZ1 CPLX1 CPNE1 CPNE3 CPSF1 CPSF2 CPSF3 CPSF4 CPSF7 CSE1L
CSK CSNK1A1 CSNK1D CSNK2A2 CSTF3 CTNNA1 CTNNB1 CTNND1 CTSA CTTN CUL1 CUX1 CXCL10 CXCL11 CXCL9 CXCR3 DCTN1 DCTN2 DCTN3 DDX1 DDX17 DDX19A DDX19B DDX21 DDX23
DDX39A DDX39B DDX3X DDX41 DDX42 DDX46 DDX5 DEPDC7 DGKK DGKQ DHX15 DHX8 DHX9 DIAPH1 DIAPH3 DIDO1 DMAP1 DNAJA1 DNAJC13 DNM1L DNM2 DNMBP DOCK1 DOCK2 DOCK5
DOCK6 DOP1B DPF2 DRG1 DSP DST DTNBP1 DUSP3 DYNC1H1 DYNC1I2 DYNC1LI1 DYNC1LI2 DYNLL1 DYNLRB1 DYRK1B EBNA1BP2 ECSIT EEF1A1 EEF2 EEFSEC EFTUD2 EGFR EHD1 EHD4 EIF2B1
EIF2B2 EIF2B3 EIF2B4 EIF2B5 EIF2D EIF2S1 EIF2S2 EIF2S3 EIF3E EIF3G EIF3H EIF3I EIF3L EIF4A1 EIF4A3 EIF4G2 EIF5B ELAVL1 ELK1 ELMO3 ENAH EPB41L2 EPB41L5 EPHA2 EPHB2
EPPK1 EPS8 EPS8L2 EPS8L3 ERBB3 ERBIN ERGIC1 ERGIC2 ERGIC3 ERLIN1 ERLIN2 ETF1 ETV6 EXOC1 EXOC2 EXOC3 EXOC4 EXOC5 EXOC6 EXOC7 EXOC8 EXOSC10 EXOSC6 EXPH5 FANCI
FASN FEN1 FERMT1 FGD3 FGD4 FHOD1 FIG4 FIP1L1 FLII FLNB FLOT1 FNBP1L FRMPD3 FUBP1 FUS FYTTD1 G3BP2 GAA GADD45B GADD45G GADD45GIP1 GALC GAPVD1 GATAD2A GATAD2B
GBA1 GBF1 GCN1 GDI2 GEMIN4 GIGYF2 GLYR1 GM2A GNA11 GNA14 GNAI1 GNAI2 GNAI3 GNAQ GNAS GNB1 GOLGA7 GOLIM4 GOLPH3 GOLPH3L GOLT1B GOPC GOSR1 GOSR2 GPRC5A
GRB2 GRIPAP1 GRTP1 GSDME GSK3B GSPT1 GTF2I GTF3C1 GTF3C2 GTF3C3 GTF3C4 GTPBP1 GTPBP4 GULP1 HAUS1 HAUS3 HAX1 HBS1L HCFC1 HDAC1 HDAC2 HDLBP HELLS HGS HIP1
HIP1R HIRA HLA-B HLA-C HLTF HNRNPA0 HNRNPA1 HNRNPA2B1 HNRNPA3 HNRNPAB HNRNPC HNRNPD HNRNPF HNRNPH1 HNRNPK HNRNPM HNRNPR HNRNPU HOOK1 HOOK2 HSP90AA1 HSP90AB1 HSP90B1 HSPA12A HSPA1B
HSPA5 HSPA8 HSPB1 HSPD1 HTATSF1 HTT IK IKBKG ILF2 ILF3 ILK ILKAP INTS1 INTS12 INTS13 INTS3 IPCEF1 IPO5 IPO9 IQGAP1 IQGAP2 IQGAP3 IRAK1 IRAK2 IRF9
IST1 ITPK1 JAK1 KDM1A KHDRBS1 KIF11 KIF1A KIF20B KIF21A KIF27 KIF2A KIF2C KIF4A KIF5B KIFBP KIFC1 KLC1 KLC2 KLC4 KMT2D KNTC1 KPNA1 KPNA2 KPNB1 KTI12
LAMP1 LAMP2 LAMTOR3 LANCL1 LDLRAP1 LEMD3 LGMN LGR5 LIMS1 LIN7C LMNA LMO7 LRBA LRCH4 LRP10 LRRC40 LRRC47 LRRK2 LRWD1 LSG1 LUC7L2 LYN MAD1L1 MAD2L1 MAGED2
MAP1S MAP2K2 MAP2K4 MAP2K6 MAP2K7 MAP3K1 MAP3K10 MAP3K11 MAP3K2 MAP3K3 MAP3K4 MAP3K5 MAP3K6 MAP3K7 MAP3K7CL MAP3K8 MAPK1 MAPK11 MAPK12 MAPK13 MAPK14 MAPK3 MAPK6 MAPK7 MAPK8
MAPK8IP1 MAPK8IP2 MAPK8IP3 MAPK9 MAPKAPK2 MAPKAPK3 MAPKAPK5 MAPRE1 MARCKSL1 MARK2 MATR3 MAZ MBD3 MCM2 MDN1 MED4 METTL13 MKNK1 MKNK2 MLH1 MLKL MOB1B MON2 MORF4L1 MORF4L2
MOSPD2 MRE11 MSH2 MSH6 MTA2 MTOR MVB12A MVP MYH9 MYO15B MYO6 MYO7B MYOF NAAA NACC1 NAGLU NAPA NAPG NBN NCAPD2 NCAPG NCAPH NCOR1 NCOR2 NCSTN
NDC80 NEB NEDD1 NEK6 NEK9 NELFB NELFCD NEU1 NF1 NF2 NFIC NIBAN2 NIPBL NKIRAS2 NOD1 NOD2 NOLC1 NONO NR2C2 NR2F2 NR2F6 NRAS NRBP1 NSF NSMCE3
NSUN5 NUCLEOLIN NUDC NUF2 NUP153 NUP155 NUP37 NUP50 OBSL1 OLA1 ORC2 ORC3 OSBP OSBPL10 OSBPL11 OSBPL3 OSBPL8 OXSR1 PABPC1 PABPN1 PACSIN2 PAK1 PAK4 PARP4 PARVA
PARVB PAXIP1 PBRM1 PCBP2 PCF11 PCTP PCYOX1 PDCD4 PDCD6 PDCD6IP PDLIM7 PDS5A PDS5B PDZD8 PELP1 PF4 PFKM PFKP PGAM5 PHB1 PHB2 PHGDH PHLDA2 PHLDA3 PICALM
PICK1 PIK3C2B PIK3R1 PIK3R4 PIN1 PITPNA PITPNB PITPNM1 PKN1 PKN2 PKP3 PLA2G4A PLA2G4B PLCB2 PLEC PLEK2 PLEKHA1 PLEKHA2 PLEKHA5 PLEKHA7 PLEKHF2 PLEKHG3 PLEKHH1 PLIN3 PLK1
PLRG1 PLS1 PMF1 PNN POGZ POLD1 POLE POLR1C POLR2A POLR2E PPM1A PPM1B PPP1CA PPP1CB PPP1R7 PPP1R9B PPP2CA PPP2R1A PPP2R1B PPP2R2A PPP4R3A PPP5C PPT1 PRAF2 PRKAA1
PRKAB1 PRKAG1 PRKAR2A PRKCD PRKDC PRPF19 PRPF40A PRPF6 PRPF8 PSAP PSEN1 PSMC1 PSMC2 PSMC3 PSMC4 PSMC5 PSMC6 PSMD1 PSMD11 PSMD12 PSMD13 PSMD2 PSMD3 PTBP1 PTK2
PTK2B PTP4A1 PTPA PTPN1 PTPN6 PTPN9 PUF60 PUM2 PURA PWP1 RAB10 RAB11B RAB13 RAB14 RAB17 RAB18 RAB19 RAB1A RAB1B RAB20 RAB21 RAB23 RAB25 RAB2A RAB33B
RAB35 RAB3GAP1 RAB3GAP2 RAB43 RAB5A RAB5B RAB5C RAB6A RAB7A RAB8A RAB9A RABAC1 RABEP1 RABL2A RABL3 RABL6 RAC1 RACGAP1 RACK1 RAD18 RAD21 RAD50 RAE1 RAF1 RALA
RALB RALY RAN RANBP1 RANBP17 RANBP2 RANGAP1 RAP1A RAP1GDS1 RAP2B RAPGEF4 RASL11A RB1 RBBP5 RBBP7 RBM10 RBM14 RBM15 RBM17 RBM39 RBM4 RBM45 RBMX RBX1 RCOR1
REPS1 RFC2 RFC3 RFC4 RFC5 RHEB RHOA RHOF RHOG RHOT1 RHOT2 RIC8A RIF1 RIMS1 RIN1 RING1 RINT1 RIOK1 RIPK1 RIPK2 RMND1 RNF2 ROCK1 ROCK2 RPL12
RPL13 RPL19 RPL22 RPL23A RPL3 RPL31 RPL36 RPL4 RPL7A RPL8 RPLP0 RPS14 RPS18 RPS19 RPS25 RPS3 RPS6KA1 RPS6KA3 RPS6KA4 RPS6KA5 RPS6KB2 RRAS RRAS2 RRP1B RSF1
RSU1 RTCB RTN3 RUFY1 RUVBL1 RUVBL2 SACM1L SAR1A SART1 SCAMP1 SCAMP2 SCAMP3 SCAMP4 SCARB2 SCFD1 SCFD2 SCP2 SCYL1 SCYL2 SDF4 SEC22B SEC23A SEC23B SEC31A SEC31B
SEC61A1 SEC61B SEC61G SEH1L SEL1L SELENBP1 SEPTIN10 SEPTIN11 SEPTIN14 SEPTIN2 SEPTIN7 SEPTIN8 SEPTIN9 SETX SF3A1 SF3A3 SF3B1 SF3B2 SF3B3 SF3B4 SFPQ SFT2D2 SFT2D3 SGK3 SH2D3A
SH3BP1 SH3GL2 SH3GLB1 SH3GLB2 SHB SHD SHOC2 SHROOM3 SIGMAR1 SKP1 SLC25A33 SLC30A9 SMAD1 SMAD2 SMAD3 SMAD4 SMAD7 SMARCA2 SMARCA5 SMARCAD1 SMARCB1 SMARCC1 SMARCC2 SMARCD1 SMARCE1
SMC1A SMC2 SMC3 SMC4 SMCHD1 SMN2 SMURF1 SNAP23 SNAP29 SNAPIN SND1 SNF8 SNPH SNRNP200 SNRNP40 SNRNP70 SNRPB2 SNRPD3 SNTB2 SNUPN SNW1 SNX1 SNX12 SNX13 SNX14
SNX15 SNX17 SNX2 SNX27 SNX3 SNX4 SNX5 SNX6 SNX7 SNX8 SNX9 SPAG9 SPC25 SPECC1L SPTAN1 SPTBN1 SQSTM1 SRP19 SRP54 SRP68 SRP72 SRRM1 SRRM2 SRSF1 SRSF11
SRSF2 SRSF3 SRSF5 SRSF6 SRSF7 STAG1 STAM STAMBPL1 STARD10 STARD5 STARD7 STAT1 STAT3 STAT5A STAT5B STAT6 STEAP3 STK38 STK39 STOML2 STX12 STX16 STX17 STX18 STX3
STX4 STX5 STX7 STXBP2 STXBP3 SUGT1 SUPV3L1 SWAP70 SYK SYMPK SYNCRIP SYNE2 SYNJ2BP TAB1 TAB2 TAB3 TAF12 TAF9 TAGLN2 TAOK1 TAOK2 TAOK3 TAP1 TAP2 TARDBP
TBC1D1 TBC1D10B TBC1D15 TBC1D17 TBC1D4 TBC1D9B TBL1XR1 TCEAL1 TCP1 TEC TELO2 TFRC TGFBR1 TGFBRAP1 THOC1 THOC2 THRAP3 TIAL1 TINF2 TJP1 TJP2 TLN1 TLN2 TM9SF1 TMED1
TMED10 TMPO TNF TNFAIP8 TNFRSF1A TNK1 TOM1 TOX4 TP53BP2 TPX2 TRADD TRAF2 TRAF6 TRAP1 TRAPPC3 TRAPPC4 TRAPPC5 TRIM24 TRIM28 TRIP12 TRIP13 TRRAP TRUB1 TSC1 TSG101
TTC19 TTI1 TTK TUBA3E TUBA4A TUBB TUBB1 TUBB3 TUBB4B TUBG1 TUBGCP2 TUBGCP3 TUFM TWF1 TXLNA TXLNG U2AF1 U2AF2 U2SURP UBA5 UBC UBE2M UBE2N UBE2Q1 UBL4A
UCHL3 UCHL5 UHRF1 ULK3 UNC45A UNC93B1 UPF1 UPF2 URGCP USE1 USH1C USO1 USP11 USP39 USP48 USP8 USP9X VAC14 VAMP3 VAMP7 VAMP8 VAPA VAPB VASP VAV2
VIM VIPAS39 VPS11 VPS16 VPS18 VPS25 VPS26A VPS28 VPS29 VPS33A VPS33B VPS35 VPS36 VPS37B VPS39 VPS45 VPS4A VPS4B VPS51 VPS52 VRK1 VTA1 VTI1A WAPL WASF2
WASH2P WASHC2A WASHC4 WASHC5 WASL WDFY1 WDFY3 WDR18 WDR33 WDR5 WIZ WLS XPO4 XPO6 XPO7 XPOT XRCC6 XRN2 YBX3 YIF1A YKT6 YTHDC2 YY1 ZFPL1 ZFYVE1
ZNF326 ZNF622 ZNF638 ZW10 ZWILCH ZWINT
